GO term: positive regulation of glucose mediated signaling pathway
Species: Canis lupus familiaris
Database: Gene Ontology annotations
Description: Any process that activates or increases the frequency, rate or extent of glucose mediated signaling pathway.
Identifier: GO:1902661
Synonyms: positive regulation of glucose mediated signalling; up regulation of glucose mediated signaling pathway; up regulation of glucose mediated signalling; up-regulation of glucose mediated signaling pathway; up-regulation of glucose mediated signalling; upregulation of glucose mediated signaling pathway
Parent terms: is a positive regulation of signal transduction; is a regulation of glucose mediated signaling pathway
Regulates: positively regulates glucose mediated signaling pathway
Aspect: biological process
Evidence codes: IEA electronic annotation

Genes annotated directly (1):
- SMARCB1 (SWI/SNF related, matrix associated, actin dependent regulator of chromatin, subfamily b, member 1): involved in, IEA
